Organism: Homo sapiens
Source: DisGeNET, curated associations
Class: Disease or Syndrome

Associated genes (6):
- MAPT (microtubule associated protein tau): score 0.70; CTD, GENOMICS_ENGLAND, UNIPROT; 9 papers
- MOBP (myelin associated oligodendrocyte basic protein): score 0.30; CTD; 1 papers
- SRSF2 (serine and arginine rich splicing factor 2): score 0.30; CTD; 1 papers
- TRA2B (transformer 2 beta homolog): score 0.30; CTD; 1 papers
- EIF2AK3 (eukaryotic translation initiation factor 2 alpha kinase 3): score 0.30; CTD; 1 papers
- STX6 (syntaxin 6): score 0.30; CTD; 1 papers

Disease: Supranuclear Palsy, Progressive, 1
UMLS: C4551863
